Gene list: Giant Cell Arteritis
Species: Homo sapiens
Database: Enrichr library DisGeNET
Set type: genes associated with a disease
Resource: https://www.disgenet.org

Genes (118):
AKR1B1 BANK1 CBLL2 CCL2 CCL5 CCR5 CD24 CD40 CD83 CDKN2A CRP CSK CXCR3 DNMT3B ECE1 EDN1 EDNRB ERBB2 ESR2 FAF1 FAS FASLG FCGR2A FCGR2B FCGR3A
FCGR3B GADD45A GADD45B GADD45G HLA-B HLA-C HLA-DRB1 HOTAIR ICAM1 IFNA1 IFNA13 IFNG IKBKB IL10 IL12RB2 IL17A IL17D IL18 IL22 IL23R IL27 IL2RA IL32 IL33 IL33R
IL4 IL6 IRF5 ITGAM ITGB3 JAG1 KLRC4-KLRK1 KLRK1 KRT15 LMLN LMNA LOC105369230 MAPK8 MBL2 MBL3P MDM2 MFGE8 MICA MIF MIR135B MIR3196 MIR628 MMP2 MMP3 MMP9
MPO MSMB MST1 MT-CO2 MTHFR MTRR MUL1 MX1 MYDGF NEDD4 NFKB1 NOS2 NOS3 PCNA PEBP1 PLA2G1B PLA2G2A PLA2G6 PLCE1 POU2F3 PRKN PTGS2 PTPN22 RASSF1 RASSF5
RBM45 S100A8 S100A9 SELE SHMT1 STAT4 TLR4 TMPRSS13 TNF TNFAIP3 TP53 TRAF1 TRAF6 TYMS VEGFA WG WWOX XRCC1
